Relations of Homo sapiens TTC9B in curated interaction databases, through Pathway Commons

TTC9B interacts with CLTCL1 (IntAct/BioGRID) [PMID 28514442, 33961781]; ERBB2 (IntAct/BioGRID) [PMID 25640309]; HSPA4 (IntAct/BioGRID) [PMID 28514442]; LTB4R2 (IntAct/BioGRID) [PMID 28298427]; PLCG1 (IntAct/BioGRID) [PMID 28514442, 33961781]; PPFIA1 (IntAct/BioGRID) [PMID 28514442, 33961781].